# cardiac muscle cell contraction

Organism: Rattus norvegicus
Source: Gene Ontology annotations
Aspect: biological process
Evidence codes: IDA direct assay; IEA electronic annotation; IEP expression pattern; ISO sequence orthology

The actin filament-based process in which cytoplasmic actin filaments slide past one another resulting in contraction of a cardiac muscle cell.

Genes annotated directly (9):
- Abcc9 (ATP binding cassette subfamily C member 9): acts upstream of or within positive effect, ISO
- C16h10orf71 (similar to human chromosome 10 open reading frame 71): acts upstream of or within, ISO
- Camk2d (calcium/calmodulin-dependent protein kinase II delta): involved in, IDA (occurs in cardiac ventricle) PMID:12676814
- Gsn (gelsolin): involved in, ISO
- Pik3ca (phosphatidylinositol-4,5-bisphosphate 3-kinase, catalytic subunit alpha): involved in, IEA; ISO
- Sgcd (sarcoglycan, delta): acts upstream of or within, ISO
- Slc9a1 (solute carrier family 9 member A1): involved in, IEP PMID:20868366
- Tnnc1 (troponin C1, slow skeletal and cardiac type): involved in, ISO
- Uty (ubiquitously transcribed tetratricopeptide repeat containing, Y-linked): acts upstream of or within, ISO

Further genes annotated to more specific terms (33):
Cacna2d1, Ryr2, Kcne4, Cacnb2, Scn4b, Kcnj2, Kcnj5, Dlg1, Scn1a, Gpd1l, Kcne5, Cacna1d, Scn3b, Scn1b, Kcnh2, Kcnj8, Kcne1, Cacna1c, Kcne3, Ank2, Scn2b, Kcnq1, Cacna1g, Cav3, Nup155,
Scn5a, Kcnd3, Kcne2, Snta1, Kcnn2, Kcna5, Gja5, Pkp2

Identifier: GO:0086003
Parent terms: is a actin-mediated cell contraction; part of cardiac muscle contraction
Child terms with annotated genes: cardiac muscle cell action potential involved in contraction (33)
